Curated Gene Ontology annotations of one organism
Evidence codes: ISS sequence or structural similarity

host cell cytoplasmic vesicle (cellular component, GO:0044161)
- O11436 (Genome polyprotein): located in, ISS

Organism: Ryegrass mosaic virus isolate Danish
